Organism: Rattus norvegicus
Source: Gene Ontology annotations
Aspect: biological process
Evidence codes: IBA biological aspect of ancestor; IEA electronic annotation; IMP mutant phenotype; ISO sequence orthology; ISS sequence or structural similarity

Genes annotated directly (16):
- Ccl2 (C-C motif chemokine ligand 2): involved in, IMP PMID:14693680
- Flt1 (Fms related receptor tyrosine kinase 1): acts upstream of or within, ISO | involved in, IEA; IBA; ISO
- Flt4 (Fms related receptor tyrosine kinase 4): acts upstream of or within, ISO | involved in, IMP PMID:11683876; IBA; ISO
- Foxc1 (forkhead box C1): acts upstream of or within, ISO
- Foxc2 (forkhead box C2): acts upstream of or within, ISO
- Kdr (kinase insert domain receptor): acts upstream of or within, ISO | involved in, IMP PMID:18221855; IMP PMID:18614764; IMP PMID:9442048; IEA; 2 more
- Mapkapk2 (MAPK activated protein kinase 2): involved in, IBA; IEA; ISO
- Nrp1 (neuropilin 1): acts upstream of or within, ISO | involved in, IBA; ISO
- Pgf (placental growth factor): involved in, IBA
- Prkd1 (protein kinase D1): involved in, IEA; ISO
- Prkd2 (protein kinase D2): involved in, IEA; ISO
- Sulf1 (sulfatase 1): involved in, ISS; ISO
- Vegfa: acts upstream of or within, ISO | involved in, IMP PMID:18614764; IBA; IEA; ISO
- Vegfb: involved in, IBA
- Vegfc: acts upstream of or within, ISO | involved in, ISS; IBA; IEA; ISO
- Vegfd: acts upstream of or within, ISO | involved in, IMP PMID:11683876; IBA; IEA

Genes annotated directly: involved in, ISO (5):
Bcar1, Hspb1, Mapk14, Ptk2b, Xbp1

Further genes annotated to more specific terms (4):
Pdcd6, Clec14a, Dab2ip, Slc31a1

GO term: vascular endothelial growth factor receptor signaling pathway
The series of molecular signals initiated by a ligand binding to a vascular endothelial growth factor receptor (VEGFR) on the surface of the target cell, and ending with the regulation of a downstream cellular process, e.g. transcription.
Identifier: GO:0048010
Synonyms: VEGF receptor signaling pathway; VEGF receptor signalling pathway; VEGFR signaling pathway
Parent terms: is a cell surface receptor protein tyrosine kinase signaling pathway
Child terms with annotated genes: vascular endothelial growth factor receptor-1 signaling pathway (1); vascular endothelial growth factor receptor-2 signaling pathway (6); vascular endothelial growth factor receptor-3 signaling pathway (1); positive regulation of endothelial cell chemotaxis by VEGF-activated vascular endothelial growth factor receptor signaling pathway (1)
